intracellular pH elevation (GO:0051454)
Drosophila melanogaster, FlyEnrichr library GO Biological Process GeneRIF

Set type: genes linked to the term through PubMed papers that mention both

Genes (9):
bchs, cry, Desi, per, wts, shi, Trxr1, Rab5, Diap1
